# SKMEL5 SKIN

Organism: Homo sapiens
Source: Enrichr library Cancer Cell Line Encyclopedia
Set type: genes highly expressed in a cancer cell line relative to other lines
Resource: https://portals.broadinstitute.org/ccle/home

Genes (207):
A2M, ABCA8, ABCB5, ABCD1, ACOT12, ADCY1, ADCY2, ALX1, AMDHD2, APOD, ARHGDIA, ART3, ASB4, ATOX1, ATP6V0A4, BAIAP2L2, BBS5, BCAN, BEST1, BIRC7, C10orf90, CA14, CAPN3, CARD14, CDK2,
CEACAM1, CFAP61, CLCN7, CPN1, CREM, CST1, CYGB, DCT, DEFB126, DIPK1C, DNAH6, EDNRB, EIF4A3, EN2, ENTHD1, ENTPD6, EPHA3, FABP7, FAM167B, FBLN5, FGF14, FGFBP2, FMN1, GAPDHS, GDPD5,
GHR, GJB1, GMPR, GOLGA7B, GPM6A, GPM6B, GPR143, GYG2, H1-9P, HCCAT5, HGS, HMG20B, HOXD1, HPS5, HTN1, HTN3, HUS1, IGSF11, IGSF8, IL12RB2, INPP5F, ITGA7, ITGA9, KCNN2, KRT27,
LAMA1, LAMTOR1, LGI3, LINC00473, LINC00518, LINC01588, LOC100127888, LOC100130357, LOC100505592, LOC100505760, LOC100506115, LOC100506190, LOC100507477, LOC285401, LOC344595, LOC401022, LOC541472, LOC644135, LOC645591, LRGUK, LRRK2, LZTS1, MAGEL2, MAPK4, MAT1A,
MDGA2, MED9, MEGF10, MERTK, MFAP3L, MFSD12, MGAT5B, MGC16025, MITF, MLANA, MLIP, MMP17, MMP8, MRO, MUC7, NAT16, NCKAP5L, NPLOC4, NPPC, NPY6RP, NR4A1, NR4A3, NUP50, OCA2, OLIG2,
OSGIN1, P2RX7, PAEP, PAX3, PCLO, PDK4, PEX26, PHKG1, PI15, PLA1A, PLB1, PLP1, PMEL, PMP2, PPP1R3F, PRICKLE3, RADIL, RLBP1, ROPN1, RPUSD3, RXRG, S100A1, S100B, SAGE1, SCAMP3,
SCARA5, SDC3, SHC4, SIAH3, SIRPA, SLC16A6, SLC23A2, SLC26A4, SLC27A3, SLC38A10, SLC45A2, SLC5A4, SLCO5A1, SMPX, SOX10, SOX6, SPESP1, SRRD, SSH1, ST8SIA1, STK32A, SYP, TBC1D10A, TBC1D16, TBC1D7,
TCN1, TESK2, TEX41, TIMM50, TMEM220, TMEM229B, TMEM67, TNFRSF14, TRBV24-1, TRBV25-1, TRIM51, TRIM63, TRPM1, TRPV2, TSPAN10, TTYH2, TTYH3, TUBB4A, TYR, TYRO3, TYRP1, UBAP1L, VGF, VPS18, VPS53,
WFDC1, WIPF3, XK, ZDHHC19, ZFYVE16, ZNF280A, ZNF697
